hindbrain morphogenesis (GO:0021575)
Danio rerio, FishEnrichr library GO Biological Process GeneRIF Predicted zscore

Set type: genes predicted for the term from their co-expression with genes already linked to it

Genes (58):
aicda, apela, asb11, asic1a, atp2b1a, bmp7a, cap2, cc2d2a, ccnd1, ccne1, cdk9, cdkn1bb, ctcf, cxcr4a, ddx39ab, dhx33, dkc1, dvl2, ezh2, fgf1a, foxh1, gas7a, gdf3, gemin2, grnb,
her5, hsp70.3, hsp90aa1.2, klf8, med10, mpi, msi2b, mych, myf6, naxe, nipblb, plrg1, pnrc2, pou5f3, pth1b, pth4, qtman, rac1a, rapsn, slc43a1a, snw1, sox11b, sox19a, sox3, sp5l,
stm, szl, tbx16, vgll4l, vox, vrtn, zic1, zic3
